# GO0006605 protein targeting

Organism: Mus musculus
Source: miEAA, miRWalk GO mature

microRNAs (20):
- mmu-miR-124-3p
- mmu-miR-136-5p
- mmu-miR-149-5p
- mmu-miR-15a-5p
- mmu-miR-17-5p
- mmu-miR-181a-5p
- mmu-miR-19b-3p
- mmu-miR-22-3p
- mmu-miR-223-3p
- mmu-miR-24-3p
- mmu-miR-26a-5p
- mmu-miR-301b-3p
- mmu-miR-30e-5p
- mmu-miR-324-3p
- mmu-miR-340-5p
- mmu-miR-362-5p
- mmu-miR-425-5p
- mmu-miR-758-3p
- mmu-miR-7b-5p
- mmu-miR-9-5p
